Disease: Charcot-Marie-Tooth disease type 4B3
Species: Mus musculus
Database: Rat Genome Database disease ontology annotations
Description: A Charcot-Marie-Tooth disease type 4 that has material basis in homozygous or compound heterozygous mutation in the SBF1 gene on chromosome 22q.
Identifier: DOID:0110194
Synonyms: Charcot-Marie-Tooth disease, demyelinating, type 4B3; CMT4B3; SBF1-RELATED CONDITION
Parent terms: is a Charcot-Marie-Tooth disease type 4; is a autosomal recessive disease
Evidence codes: IAGP association of genotype and phenotype; ISO sequence orthology

Genes annotated directly (2):
- Ppp6r2 (protein phosphatase 6, regulatory subunit 2): ISO from ClinVar PMID:23749797
- Sbf1 (SET binding factor 1): IAGP from MouseDO; ISO from OMIM; ISO from ClinVar PMID:16199547
